multinuclear osteoclast differentiation
Danio rerio, Gene Ontology annotations

The process in which a relatively unspecialized monocyte acquires the specialized features of a multinuclear osteoclast. An osteoclast is a specialized phagocytic cell associated with the absorption and removal of the mineralized matrix of bone tissue.

Identifier: GO:0072674
Parent terms: is a osteoclast differentiation
Child terms with annotated genes: osteoclast fusion (1)
Aspect: biological process
Evidence codes: IBA biological aspect of ancestor

Genes annotated directly (1):
- tnfrsf11a (tumor necrosis factor receptor superfamily, member 11a, NFKB activator): involved in, IBA

Further genes annotated to more specific terms (1):
tcta
